Gene class: Elevated expression in Enterocytes (cell type) (part 2 of 2)
Species: Homo sapiens
Database: Human Protein Atlas

Genes, continued:
- LGALS4: (cell type enhanced, 3038.9 nCPM)
- LIPH: (cell type enhanced, 641.7 nCPM)
- LMTK2: (cell type enhanced, 330.9 nCPM)
- LOC105377203: (cell type enriched, 167.9 nCPM)
- LPIN3: (cell type enhanced, 88.2 nCPM)
- LRRC19: (cell type enhanced, 97.5 nCPM)
- LRRC66: (cell type enhanced, 52.3 nCPM)
- LRRC75B: (cell type enhanced, 45.4 nCPM)
- LTK: (cell type enhanced, 15.3 nCPM)
- LYPD8: (cell type enhanced, 2.3 nCPM)
- MAF: (cell type enhanced, 301.4 nCPM)
- MALL: (cell type enhanced, 53.9 nCPM)
- MALRD1: (cell type enhanced, 927.4 nCPM)
- MAMDC4: (cell type enhanced, 20.6 nCPM)
- MAOA: (cell type enhanced, 920.0 nCPM)
- MAOB: (cell type enhanced, 249.0 nCPM)
- MAP3K11: (cell type enhanced, 106.5 nCPM)
- MAPK13: (cell type enhanced, 171.9 nCPM)
- MAPK3: (cell type enhanced, 226.1 nCPM)
- MARVELD3: (cell type enhanced, 274.3 nCPM)
- MAST2: (cell type enhanced, 277.2 nCPM)
- MATN1: (cell type enhanced, 18.0 nCPM)
- MATN2: (cell type enhanced, 195.5 nCPM)
- MBD3L3: (cell type enhanced, 1.8 nCPM)
- MCF2L2: (cell type enhanced, 567.0 nCPM)
- MCRIP2: (cell type enhanced, 245.2 nCPM)
- MDK (midkine): (cell type enhanced, 847.2 nCPM)
- MEP1A: (cell type enriched, 969.2 nCPM)
- MEP1B: (group enriched, 282.4 nCPM)
- METTL27: (cell type enhanced, 44.3 nCPM)
- MFSD2A: (cell type enhanced, 345.7 nCPM)
- MGAM: (cell type enhanced, 255.5 nCPM)
- MGAT3: (cell type enhanced, 94.0 nCPM)
- MIA2: (cell type enhanced, 380.0 nCPM)
- MICALL2: (cell type enhanced, 114.1 nCPM)
- MICOS10 (mitochondrial contact site and cristae organizing system subunit 10): (cell type enhanced, 269.9 nCPM)
- MISP: (cell type enhanced, 1134.4 nCPM)
- MLX: (cell type enhanced, 121.0 nCPM)
- MLXIPL: (cell type enhanced, 120.8 nCPM)
- MME: (cell type enhanced, 898.7 nCPM)
- MMP15: (cell type enhanced, 68.6 nCPM)
- MNMIP1: (cell type enhanced, 36.2 nCPM)
- MOCOS: (cell type enhanced, 79.4 nCPM)
- MOGAT2: (cell type enhanced, 209.8 nCPM)
- MOGAT3: (cell type enhanced, 160.3 nCPM)
- MPI: (cell type enhanced, 65.0 nCPM)
- MPND: (cell type enhanced, 50.1 nCPM)
- MPST: (cell type enhanced, 1169.7 nCPM)
- MPZL3: (cell type enhanced, 215.1 nCPM)
- MRO: (cell type enhanced, 21.4 nCPM)
- MRPL12: (cell type enhanced, 9.1 nCPM)
- MRPL2: (cell type enhanced, 45.3 nCPM)
- MRPL46: (cell type enhanced, 15.7 nCPM)
- MRPL53: (cell type enhanced, 22.8 nCPM)
- MS4A10: (cell type enriched, 340.1 nCPM)
- MS4A18: (cell type enhanced, 7.5 nCPM)
- MS4A8: (group enriched, 767.9 nCPM)
- MST1R: (cell type enhanced, 33.5 nCPM)
- MT-CO1: (cell type enhanced, 89897.0 nCPM)
- MT-CO2: (cell type enhanced, 36306.9 nCPM)
- MT-CO3: (cell type enhanced, 42681.8 nCPM)
- MT-CYB: (cell type enhanced, 23189.4 nCPM)
- MT-ND1 (mitochondrially encoded NADH dehydrogenase 1): (cell type enhanced, 16662.0 nCPM)
- MT-ND2: (cell type enhanced, 32456.0 nCPM)
- MT-ND3: (cell type enhanced, 21790.2 nCPM)
- MT-ND4: (cell type enhanced, 26409.8 nCPM)
- MT1B: (cell type enhanced, 3.4 nCPM)
- MT1E: (cell type enhanced, 4972.0 nCPM)
- MT1F: (cell type enhanced, 1816.9 nCPM)
- MT1G: (cell type enhanced, 7693.5 nCPM)
- MT1H: (cell type enhanced, 2949.4 nCPM)
- MT1M: (cell type enhanced, 815.3 nCPM)
- MT1X: (cell type enhanced, 2166.1 nCPM)
- MT2A (metallothionein 2A): (cell type enhanced, 8637.3 nCPM)
- MTARC2: (cell type enhanced, 114.9 nCPM)
- MTMR11: (cell type enhanced, 129.3 nCPM)
- MTTP: (group enriched, 775.0 nCPM)
- MUC12 (mucin 12, cell surface associated): (cell type enhanced, 112.4 nCPM)
- MUC13: (cell type enhanced, 1143.1 nCPM)
- MUC17 (mucin 17, cell surface associated): (cell type enriched, 1256.4 nCPM)
- MUC3A: (cell type enhanced, 386.2 nCPM)
- MVP: (cell type enhanced, 507.6 nCPM)
- MYH14 (myosin heavy chain 14): (cell type enhanced, 965.5 nCPM)
- MYO15B: (cell type enhanced, 426.9 nCPM)
- MYO1A: (cell type enriched, 367.6 nCPM)
- MYO7B (myosin VIIB): (cell type enhanced, 304.9 nCPM)
- MYORG: (cell type enhanced, 69.7 nCPM)
- MYRFL: (cell type enhanced, 179.8 nCPM)
- NAAA: (cell type enhanced, 233.2 nCPM)
- NAALADL1: (cell type enriched, 610.1 nCPM)
- NAGS: (cell type enhanced, 43.2 nCPM)
- NAPRT: (cell type enhanced, 505.0 nCPM)
- NAT1: (cell type enhanced, 27.8 nCPM)
- NAT2: (cell type enhanced, 37.1 nCPM)
- NAT8: (cell type enhanced, 55.8 nCPM)
- NAT8B: (cell type enhanced, 126.6 nCPM)
- NBL1: (cell type enhanced, 412.5 nCPM)
- NDUFA1: (cell type enhanced, 1380.3 nCPM)
- NDUFA13: (cell type enhanced, 628.5 nCPM)
- NDUFA2: (cell type enhanced, 613.5 nCPM)
- NDUFA6: (cell type enhanced, 374.4 nCPM)
- NDUFB10: (cell type enhanced, 788.9 nCPM)
- NDUFB7: (cell type enhanced, 802.9 nCPM)
- NDUFS7: (cell type enhanced, 528.0 nCPM)
- NDUFV2: (cell type enhanced, 173.1 nCPM)
- NEDD4: (cell type enhanced, 266.0 nCPM)
- NEURL1B: (cell type enhanced, 74.9 nCPM)
- NGEF: (cell type enhanced, 134.8 nCPM)
- NHEJ1 (non-homologous end joining factor 1): (cell type enhanced, 14.7 nCPM)
- NHERF1: (cell type enhanced, 508.6 nCPM)
- NHERF4: (cell type enhanced, 103.8 nCPM)
- NLRP6: (group enriched, 60.1 nCPM)
- NOL12: (cell type enhanced, 15.6 nCPM)
- NOS2: (cell type enhanced, 15.6 nCPM)
- NOSTRIN: (cell type enhanced, 105.9 nCPM)
- NR0B2: (cell type enhanced, 50.0 nCPM)
- NR1H3: (cell type enhanced, 68.6 nCPM)
- NR1H4: (cell type enhanced, 673.5 nCPM)
- NR1I2: (cell type enhanced, 61.1 nCPM)
- NR5A2: (cell type enhanced, 457.6 nCPM)
- NRTN: (cell type enhanced, 77.2 nCPM)
- NT5C: (cell type enhanced, 199.8 nCPM)
- NUCB1: (cell type enhanced, 437.0 nCPM)
- NUDT14: (cell type enhanced, 58.8 nCPM)
- NUDT16: (cell type enhanced, 307.1 nCPM)
- NUDT18: (cell type enhanced, 38.4 nCPM)
- NUDT8: (cell type enhanced, 124.1 nCPM)
- OAF: (cell type enhanced, 131.1 nCPM)
- OAT: (cell type enhanced, 1241.2 nCPM)
- OCEL1 (occludin/ELL domain containing 1): (cell type enhanced, 124.7 nCPM)
- OCIAD2: (cell type enhanced, 634.3 nCPM)
- OSBPL7: (cell type enhanced, 39.3 nCPM)
- OTC: (cell type enhanced, 82.9 nCPM)
- OTOP3: (cell type enhanced, 20.3 nCPM)
- OXER1: (cell type enhanced, 14.2 nCPM)
- P2RX4: (cell type enhanced, 137.8 nCPM)
- PAPSS2: (cell type enhanced, 471.6 nCPM)
- PAQR8: (cell type enhanced, 2.0 nCPM)
- PARP3: (cell type enhanced, 30.7 nCPM)
- PBLD: (cell type enhanced, 395.6 nCPM)
- PCK1: (group enriched, 2117.1 nCPM)
- PCK2: (cell type enhanced, 41.1 nCPM)
- PCSK5: (cell type enhanced, 1868.4 nCPM)
- PDE3A: (cell type enhanced, 856.4 nCPM)
- PDE9A: (cell type enhanced, 513.9 nCPM)
- PDK2: (cell type enhanced, 113.5 nCPM)
- PDK4: (cell type enhanced, 1814.4 nCPM)
- PDLIM1: (cell type enhanced, 1047.8 nCPM)
- PDLIM2: (cell type enhanced, 18.5 nCPM)
- PDZD7: (cell type enhanced, 88.4 nCPM)
- PDZK1: (cell type enhanced, 325.2 nCPM)
- PEBP1 (phosphatidylethanolamine binding protein 1): (cell type enhanced, 1927.6 nCPM)
- PEPD: (cell type enhanced, 849.5 nCPM)
- PEX16: (cell type enhanced, 93.5 nCPM)
- PFKFB4: (cell type enhanced, 112.4 nCPM)
- PFKL: (cell type enhanced, 317.3 nCPM)
- PGPEP1: (cell type enhanced, 93.8 nCPM)
- PHETA1: (cell type enhanced, 56.4 nCPM)
- PHGR1: (cell type enhanced, 47339.7 nCPM)
- PHLPP2: (cell type enhanced, 285.5 nCPM)
- PHYH: (cell type enhanced, 137.2 nCPM)
- PIGZ: (cell type enhanced, 93.7 nCPM)
- PITX2: (cell type enhanced, 42.4 nCPM)
- PKIB: (cell type enhanced, 386.7 nCPM)
- PKP3: (cell type enhanced, 182.8 nCPM)
- PLA2G12B: (group enriched, 121.2 nCPM)
- PLA2G6 (phospholipase A2 group VI): (cell type enhanced, 176.3 nCPM)
- PLAAT2: (cell type enhanced, 79.1 nCPM)
- PLAAT4: (cell type enhanced, 531.5 nCPM)
- PLAC8: (cell type enhanced, 527.7 nCPM)
- PLB1: (group enriched, 314.1 nCPM)
- PLCB3 (phospholipase C beta 3): (cell type enhanced, 159.2 nCPM)
- PLEK2 (pleckstrin 2): (cell type enhanced, 49.2 nCPM)
- PLEKHG6: (cell type enhanced, 170.0 nCPM)
- PLEKHJ1: (cell type enhanced, 319.0 nCPM)
- PLGRKT: (cell type enhanced, 177.7 nCPM)
- PLIN3: (cell type enhanced, 342.6 nCPM)
- PLLP: (cell type enhanced, 187.5 nCPM)
- PLPP2: (cell type enhanced, 188.7 nCPM)
- PLS1: (cell type enhanced, 613.3 nCPM)
- PMP22 (peripheral myelin protein 22): (cell type enhanced, 1064.0 nCPM)
- POF1B: (cell type enhanced, 226.8 nCPM)
- POFUT1: (cell type enhanced, 66.6 nCPM)
- POLD4: (cell type enhanced, 359.5 nCPM)
- POR: (cell type enhanced, 377.8 nCPM)
- PPARA: (cell type enhanced, 313.3 nCPM)
- PPP1R14D: (cell type enhanced, 377.5 nCPM)
- PPP1R16A: (cell type enhanced, 392.5 nCPM)
- PRADC1: (cell type enhanced, 87.5 nCPM)
- PRAP1: (cell type enriched, 11247.7 nCPM)
- PRELID1: (cell type enhanced, 620.8 nCPM)
- PRKG2: (cell type enhanced, 96.4 nCPM)
- PRODH: (group enriched, 5.9 nCPM)
- PRR13: (cell type enhanced, 44.4 nCPM)
- PRR15: (cell type enhanced, 113.0 nCPM)
- PRR15L: (cell type enhanced, 242.7 nCPM)
- PRRG2: (cell type enhanced, 45.7 nCPM)
- PRSS36: (cell type enhanced, 43.2 nCPM)
- PRSS8: (cell type enhanced, 335.8 nCPM)
- PRXL2B: (cell type enhanced, 12.0 nCPM)
- PSMB8: (cell type enhanced, 85.7 nCPM)
- PSMB9: (cell type enhanced, 240.4 nCPM)
- PSME1: (cell type enhanced, 541.4 nCPM)
- PSME2: (cell type enhanced, 918.5 nCPM)
- PTGR1: (cell type enhanced, 1465.1 nCPM)
- PTPRH (protein tyrosine phosphatase receptor type H): (cell type enhanced, 274.3 nCPM)
- PTPRR: (cell type enhanced, 122.3 nCPM)
- PYCARD: (cell type enhanced, 430.6 nCPM)
- QTRT1: (cell type enhanced, 216.2 nCPM)
- R3HDML: (cell type enhanced, 3.6 nCPM)
- RAB17: (cell type enhanced, 231.9 nCPM)
- RAB26: (cell type enhanced, 126.7 nCPM)
- RAB6D: (cell type enhanced, 1.2 nCPM)
- RAPGEFL1 (Rap guanine nucleotide exchange factor like 1): (cell type enhanced, 114.4 nCPM)
- RASL11A: (cell type enhanced, 100.7 nCPM)
- RBBP8NL: (cell type enhanced, 143.5 nCPM)
- RBP2: (cell type enriched, 5630.5 nCPM)
- RDH5 (retinol dehydrogenase 5): (cell type enhanced, 18.3 nCPM)
- RELB: (cell type enhanced, 323.2 nCPM)
- RETSAT (retinol saturase): (cell type enhanced, 270.5 nCPM)
- RHOBTB2: (cell type enhanced, 74.9 nCPM)
- RHOC: (cell type enhanced, 854.2 nCPM)
- RHOF: (cell type enhanced, 189.6 nCPM)
- RHPN2: (cell type enhanced, 338.0 nCPM)
- RIPK1: (cell type enhanced, 345.0 nCPM)
- RIPK3: (cell type enhanced, 2.7 nCPM)
- RITA1: (cell type enhanced, 57.8 nCPM)
- RNASE4 (ribonuclease A family member 4): (cell type enhanced, 36.6 nCPM)
- RNASEK-C17orf49: (cell type enhanced, 4.0 nCPM)
- RNF128: (cell type enhanced, 91.9 nCPM)
- RNPEP: (cell type enhanced, 207.7 nCPM)
- RORC: (cell type enhanced, 44.5 nCPM)
- RPP25L: (cell type enhanced, 120.6 nCPM)
- RPS27L: (cell type enhanced, 1291.9 nCPM)
- RSKR: (cell type enhanced, 15.3 nCPM)
- RUNDC3B: (cell type enhanced, 88.5 nCPM)
- SACK1E: (cell type enhanced, 67.6 nCPM)
- SAE1: (cell type enhanced, 295.7 nCPM)
- SAT2: (cell type enhanced, 968.3 nCPM)
- SCIN: (cell type enhanced, 553.9 nCPM)
- SCP2: (cell type enhanced, 748.6 nCPM)
- SCRN2: (cell type enhanced, 131.3 nCPM)
- SDCBP2 (syndecan binding protein 2): (cell type enhanced, 536.3 nCPM)
- SDF4: (cell type enhanced, 302.8 nCPM)
- SDSL: (cell type enhanced, 57.7 nCPM)
- SECTM1: (cell type enhanced, 74.3 nCPM)
- SELENOH: (cell type enhanced, 111.1 nCPM)
- SELENOP: (cell type enhanced, 6545.4 nCPM)
- SEMA3B (semaphorin 3B): (cell type enhanced, 378.9 nCPM)
- SEMA3G: (cell type enhanced, 12.4 nCPM)
- SEMA4G: (cell type enhanced, 51.4 nCPM)
- SEPHS2 (selenophosphate synthetase 2): (cell type enhanced, 373.2 nCPM)
- SERINC2: (cell type enhanced, 408.2 nCPM)
- SERPINA1: (cell type enhanced, 2752.3 nCPM)
- SFXN3: (cell type enhanced, 119.9 nCPM)
- SGK1 (serum/glucocorticoid regulated kinase 1): (cell type enhanced, 920.3 nCPM)
- SGK2: (cell type enhanced, 36.9 nCPM)
- SHC1: (cell type enhanced, 18.6 nCPM)
- SHROOM1: (cell type enhanced, 61.4 nCPM)
- SI: (cell type enriched, 1438.8 nCPM)
- SLC10A2: (cell type enriched, 431.9 nCPM)
- SLC10A5: (cell type enhanced, 6.6 nCPM)
- SLC13A1: (group enriched, 213.4 nCPM)
- SLC13A2: (group enriched, 345.5 nCPM)
- SLC15A1: (group enriched, 816.2 nCPM)
- SLC17A4: (cell type enhanced, 82.8 nCPM)
- SLC17A8: (cell type enhanced, 46.1 nCPM)
- SLC1A1: (cell type enhanced, 358.1 nCPM)
- SLC23A1: (cell type enhanced, 25.6 nCPM)
- SLC25A1: (cell type enhanced, 272.5 nCPM)
- SLC25A10: (cell type enhanced, 40.8 nCPM)
- SLC25A15: (cell type enhanced, 72.2 nCPM)
- SLC25A20: (cell type enhanced, 73.7 nCPM)
- SLC25A23: (cell type enhanced, 116.5 nCPM)
- SLC25A34: (cell type enhanced, 53.8 nCPM)
- SLC25A45 (solute carrier family 25 member 45): (cell type enhanced, 89.3 nCPM)
- SLC25A5: (cell type enhanced, 2509.5 nCPM)
- SLC26A1: (cell type enhanced, 6.3 nCPM)
- SLC26A3: (group enriched, 1364.6 nCPM)
- SLC26A6 (solute carrier family 26 member 6): (cell type enhanced, 41.5 nCPM)
- SLC27A2: (cell type enhanced, 86.9 nCPM)
- SLC27A4: (cell type enhanced, 313.6 nCPM)
- SLC28A1: (group enriched, 248.3 nCPM)
- SLC28A2: (cell type enhanced, 63.3 nCPM)
- SLC2A2: (cell type enhanced, 226.3 nCPM)
- SLC2A5: (cell type enhanced, 211.9 nCPM)
- SLC2A7: (cell type enhanced, 4.7 nCPM)
- SLC30A10: (cell type enhanced, 129.5 nCPM)
- SLC34A3: (cell type enhanced, 80.2 nCPM)
- SLC35B1: (cell type enhanced, 129.1 nCPM)
- SLC35G1: (cell type enhanced, 58.6 nCPM)
- SLC36A1: (cell type enhanced, 90.2 nCPM)
- SLC39A4: (cell type enhanced, 237.9 nCPM)
- SLC39A5: (cell type enriched, 744.8 nCPM)
- SLC3A1: (cell type enhanced, 206.1 nCPM)
- SLC46A3: (cell type enhanced, 147.6 nCPM)
- SLC51A: (cell type enhanced, 311.9 nCPM)
- SLC51B: (group enriched, 679.6 nCPM)
- SLC52A3 (solute carrier family 52 member 3): (cell type enhanced, 141.7 nCPM)
- SLC5A1: (cell type enriched, 1403.9 nCPM)
- SLC5A12: (cell type enhanced, 377.7 nCPM)
- SLC5A4: (cell type enhanced, 7.6 nCPM)
- SLC5A9 (solute carrier family 5 member 9): (cell type enhanced, 96.1 nCPM)
- SLC67A1: (cell type enhanced, 540.5 nCPM)
- SLC6A18: (group enriched, 6.3 nCPM)
- SLC6A19: (cell type enriched, 677.4 nCPM)
- SLC6A20: (cell type enhanced, 116.7 nCPM)
- SLC6A4: (cell type enhanced, 155.5 nCPM)
- SLC6A8: (cell type enhanced, 230.3 nCPM)
- SLC7A7: (cell type enhanced, 428.4 nCPM)
- SLC7A9: (cell type enriched, 878.5 nCPM)
- SMCO4: (cell type enhanced, 186.1 nCPM)
- SMIM22 (small integral membrane protein 22): (cell type enhanced, 1488.4 nCPM)
- SMIM24 (small integral membrane protein 24): (group enriched, 3849.8 nCPM)
- SMIM31: (cell type enhanced, 202.3 nCPM)
- SMIM32: (group enriched, 30.6 nCPM)
- SMIM44: (cell type enhanced, 6.0 nCPM)
- SMLR1 (small leucine rich protein 1): (group enriched, 154.7 nCPM)
- SMPD3: (cell type enhanced, 153.8 nCPM)
- SMPDL3A (sphingomyelin phosphodiesterase acid like 3A): (cell type enhanced, 379.3 nCPM)
- SMPDL3B: (cell type enhanced, 45.4 nCPM)
- SMURF2: (cell type enhanced, 509.3 nCPM)
- SNRPD3: (cell type enhanced, 106.2 nCPM)
- SNX15 (sorting nexin 15): (cell type enhanced, 5.3 nCPM)
- SOAT2: (cell type enhanced, 19.0 nCPM)
- SOWAHA (sosondowah ankyrin repeat domain family member A): (cell type enhanced, 98.0 nCPM)
- SOWAHB: (cell type enhanced, 9.9 nCPM)
- SOWAHD: (cell type enhanced, 8.5 nCPM)
- SP6: (cell type enhanced, 14.1 nCPM)
- SPATA2L: (cell type enhanced, 49.6 nCPM)
- SPEGNB: (cell type enhanced, 3.4 nCPM)
- SPINT1: (cell type enhanced, 488.4 nCPM)
- SPINT2: (cell type enhanced, 120.3 nCPM)
- SPR (sepiapterin reductase): (cell type enhanced, 60.5 nCPM)
- SRI: (cell type enhanced, 1216.4 nCPM)
- SSTR1 (somatostatin receptor 1): (cell type enhanced, 13.9 nCPM)
- SSUH2: (cell type enhanced, 20.5 nCPM)
- ST14: (cell type enhanced, 446.9 nCPM)
- STAP2: (cell type enhanced, 425.4 nCPM)
- STBD1: (cell type enhanced, 15.0 nCPM)
- STEAP1B: (cell type enhanced, 370.3 nCPM)
- STXBP6: (cell type enhanced, 253.0 nCPM)
- SUCLG1 (succinate-CoA ligase GDP/ADP-forming subunit alpha): (cell type enhanced, 620.3 nCPM)
- SULT1A1: (cell type enhanced, 17.4 nCPM)
- SULT1A2: (cell type enriched, 240.2 nCPM)
- SULT1B1: (cell type enhanced, 257.5 nCPM)
- SULT1C3: (cell type enhanced, 17.6 nCPM)
- SULT1E1: (cell type enhanced, 48.6 nCPM)
- SURF1 (SURF1 cytochrome c oxidase assembly factor): (cell type enhanced, 173.5 nCPM)
- SUSD2: (cell type enhanced, 149.1 nCPM)
- SYNJ2BP: (cell type enhanced, 1.4 nCPM)
- SYNPO: (cell type enhanced, 78.7 nCPM)
- TAC3: (cell type enhanced, 106.5 nCPM)
- TACO1: (cell type enhanced, 35.1 nCPM)
- TAPBPL: (cell type enhanced, 82.1 nCPM)
- TAX1BP3: (cell type enhanced, 268.4 nCPM)
- TBX10: (group enriched, 41.1 nCPM)
- TCN2: (group enriched, 531.2 nCPM)
- TDP2: (cell type enhanced, 656.8 nCPM)
- TFAP4: (cell type enhanced, 34.9 nCPM)
- THOP1: (cell type enhanced, 281.0 nCPM)
- TICAM1 (TIR domain containing adaptor molecule 1): (cell type enhanced, 333.7 nCPM)
- TINAG: (group enriched, 207.3 nCPM)
- TJP3 (tight junction protein 3): (cell type enhanced, 197.9 nCPM)
- TKFC: (cell type enhanced, 374.6 nCPM)
- TLCD1: (cell type enhanced, 48.2 nCPM)
- TLDC2: (cell type enhanced, 134.0 nCPM)
- TM4SF20: (group enriched, 796.4 nCPM)
- TM4SF4: (cell type enhanced, 115.5 nCPM)
- TM4SF5: (cell type enhanced, 617.6 nCPM)
- TM6SF2: (cell type enhanced, 3.9 nCPM)
- TMBIM1: (cell type enhanced, 291.6 nCPM)
- TMC4: (cell type enhanced, 63.0 nCPM)
- TMC5: (cell type enhanced, 862.7 nCPM)
- TMCC3: (cell type enhanced, 421.1 nCPM)
- TMEM106C: (cell type enhanced, 332.6 nCPM)
- TMEM125: (cell type enhanced, 147.1 nCPM)
- TMEM139: (cell type enhanced, 81.4 nCPM)
- TMEM150B: (cell type enhanced, 106.7 nCPM)
- TMEM171: (cell type enhanced, 47.9 nCPM)
- TMEM176A (transmembrane protein 176A): (cell type enhanced, 1155.7 nCPM)
- TMEM176B: (cell type enhanced, 899.6 nCPM)
- TMEM184A: (cell type enhanced, 64.2 nCPM)
- TMEM219: (cell type enhanced, 594.8 nCPM)
- TMEM220: (cell type enhanced, 641.3 nCPM)
- TMEM229A: (cell type enhanced, 7.9 nCPM)
- TMEM236: (cell type enhanced, 239.2 nCPM)
- TMEM25 (transmembrane protein 25): (cell type enhanced, 143.1 nCPM)
- TMEM252: (cell type enriched, 56.9 nCPM)
- TMEM253: (cell type enriched, 184.5 nCPM)
- TMEM256: (cell type enhanced, 660.1 nCPM)
- TMEM37 (transmembrane protein 37): (cell type enhanced, 545.0 nCPM)
- TMEM41A: (cell type enhanced, 244.2 nCPM)
- TMEM45B: (cell type enhanced, 465.8 nCPM)
- TMEM54: (cell type enhanced, 376.2 nCPM)
- TMEM74B: (cell type enhanced, 18.1 nCPM)
- TMEM82: (group enriched, 176.4 nCPM)
- TMEM92: (cell type enhanced, 295.0 nCPM)
- TMIGD1 (transmembrane and immunoglobulin domain containing 1): (group enriched, 804.6 nCPM)
- TMPRSS15 (transmembrane serine protease 15): (cell type enhanced, 50.8 nCPM)
- TMPRSS2: (cell type enhanced, 321.4 nCPM)
- TMSB10: (cell type enhanced, 8870.5 nCPM)
- TMT1B: (cell type enhanced, 181.6 nCPM)
- TMUB1: (cell type enhanced, 175.5 nCPM)
- TNFRSF10B: (cell type enhanced, 370.6 nCPM)
- TNFRSF10D (TNF receptor superfamily member 10d): (cell type enhanced, 208.8 nCPM)
- TNFRSF1A: (cell type enhanced, 370.0 nCPM)
- TNFSF10: (cell type enhanced, 326.4 nCPM)
- TNFSF15 (TNF superfamily member 15): (cell type enhanced, 23.2 nCPM)
- TNIP1: (cell type enhanced, 329.9 nCPM)
- TNIP2: (cell type enhanced, 158.9 nCPM)
- TONSL: (cell type enhanced, 4.0 nCPM)
- TOR1AIP2: (cell type enhanced, 356.0 nCPM)
- TP53I3: (cell type enhanced, 198.9 nCPM)
- TPMT: (cell type enhanced, 164.4 nCPM)
- TPRN: (cell type enhanced, 90.6 nCPM)
- TREH: (cell type enhanced, 177.7 nCPM)
- TRIM15: (cell type enhanced, 1.1 nCPM)
- TRIM3 (tripartite motif containing 3): (cell type enhanced, 37.3 nCPM)
- TRIM31: (cell type enhanced, 10.9 nCPM)
- TRPM6: (cell type enhanced, 112.4 nCPM)
- TRPV3 (transient receptor potential cation channel subfamily V member 3): (cell type enhanced, 64.3 nCPM)
- TSLIG3C: (cell type enhanced, 90.2 nCPM)
- TSPAN1: (cell type enhanced, 501.0 nCPM)
- TSPAN12: (cell type enhanced, 124.7 nCPM)
- TSPAN8: (cell type enhanced, 3175.4 nCPM)
- TST: (cell type enhanced, 254.3 nCPM)
- TTC36: (group enriched, 164.1 nCPM)
- TTC38: (cell type enhanced, 196.5 nCPM)
- TUBAL3: (group enriched, 20.9 nCPM)
- UGDH: (cell type enhanced, 401.9 nCPM)
- UNC5CL: (cell type enhanced, 36.4 nCPM)
- UQCC3: (cell type enhanced, 182.7 nCPM)
- UQCR11: (cell type enhanced, 1550.9 nCPM)
- UQCRC1: (cell type enhanced, 496.5 nCPM)
- UQCRQ: (cell type enhanced, 2130.8 nCPM)
- URAD: (cell type enhanced, 166.0 nCPM)
- USH1C: (cell type enhanced, 448.1 nCPM)
- VAMP8: (cell type enhanced, 1101.4 nCPM)
- VDR: (cell type enhanced, 159.5 nCPM)
- VIL1: (cell type enhanced, 558.6 nCPM)
- VILL: (cell type enhanced, 180.3 nCPM)
- VIPR1: (cell type enhanced, 99.2 nCPM)
- VKORC1: (cell type enhanced, 1.9 nCPM)
- VPS28: (cell type enhanced, 253.5 nCPM)
- VSIG10 (V-set and immunoglobulin domain containing 10): (cell type enhanced, 156.1 nCPM)
- XPNPEP2: (cell type enriched, 497.8 nCPM)
- ZBTB7B: (cell type enhanced, 172.4 nCPM)
- ZC3H12D: (cell type enhanced, 14.0 nCPM)
- ZDHHC12: (cell type enhanced, 162.6 nCPM)
- ZFAND2B: (cell type enhanced, 158.9 nCPM)
- ZNF296: (cell type enhanced, 25.8 nCPM)
- ZNF488 (zinc finger protein 488): (cell type enhanced, 25.8 nCPM)
- ZNF524: (cell type enhanced, 86.2 nCPM)
- ZNF821: (cell type enhanced, 193.7 nCPM)
- ZNG1C: (cell type enhanced, 30.5 nCPM)
- ZNG1E: (cell type enhanced, 125.9 nCPM)
- ZP2: (group enriched, 6.3 nCPM)
- ZZEF1: (cell type enhanced, 381.3 nCPM)
